NEK9 (NIMA related kinase 9)
Homo sapiens, KEA3, PIPs library

Content: binding partners predicted by PIPs

Interacting proteins (14):
ARPC5 CSE1L CSNK2A1 CTTN JAK2 KPNB1 NUP153 PABPN1 PDK1 RANBP1 RANBP3 RBMX RCC1 XPO1
